Organism: Homo sapiens
Source: miEAA, miRTarBase mature

microRNAs (1):
- hsa-miR-320a-3p

microRNA set: FMO1
